Organism: Homo sapiens
Source: Enrichr library Rummagene signatures
Set type: gene sets mined from supplementary tables of open-access papers
Resource: https://rummagene.com/

Labelled up (23):
FBXO31, A2M, MAPK14, TFF3, CENPU, ST7, TK1, PEG3, CHPT1, MCAM, KHSRP, FXYD5, ERBB3, ACTR2, MAPK12, RCN1, AHCY, LUC7L, SPON2, DCTN4, DST, CKB, STC1

Gene set: PMC7359476-12951 2020 654 MOESM1 ESM.docx-4-Up-regulation 1
Study: PMC7359476
